microRNA set: cellular response to type II interferon (GO:0071346)
Species: Mus musculus
Database: miEAA, GO Annotations mature

microRNAs (1):
- mmu-miR-99a-5p
